MOTILE CILIUM
Homo sapiens, Enrichr library COMPARTMENTS Curated 2025

Set type: proteins located in a subcellular compartment
Resource: https://compartments.jensenlab.org/Search

Genes (218):
CFAP61, CATSPERZ, SPACA5B, CFAP126, ENKUR, DNAH7, SPA17, CFAP119, PGK2, TMEM232, HSPD1, GARIN2, MORN5, BRWD1, DNALI1, ROPN1L, ABHD2, ROPN1, LRRC23, CABS1, ATG16L1, CFAP52, DNAH14, DNHD1, CFAP251,
NHERF1, MROH2B, TCP11, TPPP2, TEKT5, DYNC2H1, CIMAP1A, DNAH5, TBC1D21, LYZL6, CFAP45, CFAP69, DNAH6, CATSPER4, TEKT3, IFT81, ROPN1B, DNAH8, CFAP144, CFAP65, CCR6, TAS2R43, ARL13B, IRGC, CFAP58,
SEPTIN4, MKKS, WBP2NL, IFT88, RSPH9, TOMM20, TTLL3, CCDC34, CFAP74, SLC26A8, CCDC181, CST11, SEPTIN12, WDR19, AK8, HYAL3, BBS4, VDAC2, TTC29, PGAM4, DNAI2, SEPTIN6, RAP1A, TACR3, DYNLT4,
CEP20, EFHC1, DRC7, CFAP221, SPAG6, SCNN1A, NME5, DNAH3, DNAJB13, CFAP161, KIF9, TEKT1, DNAH1, SLC9B1, IFT52, RPGR, CCDC172, GK2, SAXO2, EFHB, CATSPERE, CIMIP4, DRC4, SPACA5, PKD1,
IFT27, ATP2B4, LYZL4, DRC3, CATSPERT, SPATA33, CFAP210, SPACA9, ANXA1, TEKT4, CUL3, RSPH6A, DNAH17, SORD, RSPH1, CFAP70, TSSK3, TACR2, SPAG8, INTU, ATP1B3, NPHP1, NME7, ODAD4, DEFB1,
KCNU1, CFAP206, DRC8, IFT74, SPEF1, TSSK1B, DNAH2, SLC9B2, SAXO1, ADGB, CIMIP2C, ZMYND12, ATP1A4, IQUB, RIBC2, SPACA3, CAMSAP3, SSX1, PCDH11Y, SPATA19, RSPH4A, DAAM1, CFAP53, DYNC2LI1, TSGA10,
CFAP73, QRICH2, TEKT2, SLC26A6, DNAH9, SEPTIN2, SAXO4, CCDC146, BBS2, OXCT2, NME8, HAVCR1, CD52, RSPH3, CATSPERQ, DUSP21, RSPH10B2, CFAP100, AKAP4, CFAP77, TEKTL1, PRKD2, DRC9, IFT46, CATSPERD,
HVCN1, RIBC1, CCDC42, AKAP3, CIMIP2A, CT55, DNAH11, FSCB, EFCAB9, CFAP20, SPEF2, CABCOCO1, CFAP91, ODF1, TSSK6, TCP11X2, EFHC2, DRC5, ATP1B1, USP26, SEPTIN7, PRKCA, DNAH10, CFAP300, DCDC2C,
RSPH10B, TACR1, DNAI4, OFD1, IL4I1, ODF2, SLC26A3, FSIP2, BBOF1, TTLL8, CATSPER1, CATSPERG, FLACC1, CATSPERB, PAFAH1B1, EFCAB6, MNS1, CABYR
